Organism: Homo sapiens
Source: DSigDB
Evidence: PubChem bioassay activity

Targets (3):
- CYP3A4 (cytochrome P450 family 3 subfamily A member 4): Potency 1.0 uM
- HTT (huntingtin)
- TP53 (tumor protein p53): Potency 3.1623 uM

Compound: CHEMBL422942
